pentosuria
Xenopus tropicalis, Alliance of Genome Resources disease annotations

An amino acid metabolic disorder characterized by excretion of excess pentose L-xylulose (1-4 g/day) in the urine that has material basis in homozygous or compound heterozygous mutation in DCXR on 17q25.3.

Identifier: DOID:0111258
Synonyms: essential pentosuria; L-Xylulose reductase deficiency; L-Xylulosuria; PNTSU; xylitol dehydrogenase deficiency
Parent terms: is a autosomal recessive disease; is a carbohydrate metabolic disorder; is a amino acid metabolic disorder
Evidence codes: IEA electronic annotation

Associated genes (1):
- dcxr (dicarbonyl/L-xylulose reductase): implicated via orthology, IEA based on DCXR (Hsa)
